Transcription factor: LHX8 (LIM homeobox 8)
Species: Homo sapiens
Database: ChEA3 tissue library, upper GI
Content: genes co-expressed with the factor in samples of this tissue

Co-expressed genes (300):
AC008850.3, NEUROG1, CCDC63, RP11-72M10.5, OR8B9P, RP11-61F5.1, OR5AR1, RP5-1097F14.1, FBXO47, RP11-388E23.4, RP11-59D5__B.3, THAP12P5, RP11-307L3.2, TRPC7, POU5F1P6, UBE2V2P2, RP11-472B18.1, KRT18P50, NHLH1, DCSTAMP, SIGLEC5, FAM186B, RP11-219I21.1, RBP3, RP4-682E18.1,
CDC27P3, IL13RA2, RNF212B, RP11-19N8.2, HSPA9P1, CNTNAP3P5, AC006262.11, RAB9AP5, BTN1A1, NBPF13P, AP000619.6, PDZPH1P, BOD1L2, OR4K14, CTC-278L1.1, RP11-701B6.1, RP11-27M5.1, FABP5P14, RP11-175I17.6, RP11-33E24.3, AC104532.2, RP11-382B18.3, OR5H8, MTCO1P18, TPTE,
CTD-3018O17.6, RP11-468N14.09, RP11-274M17.2, OR11N1P, TOPORSLP, CTA-298G8.2, AC016753.1, RP11-702L6.1, SPO11, OR4G1P, RP11-295D4.7, HSPD1P9, RP1-27C22.1, RP11-34P1.1, ANKRD33, PASD1, CTD-2218G20.1, LIMS4, MRPS36P4, AMBN, RP11-697E23.1, TRAV16, RP11-798G7.4, PRM3, TAS2R13,
RP11-995C19.2, RP11-345F18.1, TAS2R63P, OFD1P7Y, EEF1A1P20, BAGE5, AC019109.1, RP6-191P20.3, ZNF680P1, FAM178B, RPS18P1, CPSF4L, FOXC2, RP11-479F13.1, RLN1, RP4-796I17.5, AC011515.2, SULT6B1, EPCIP, CTC-338M12.13, RPS26P24, OR2H2, RP11-753E22.2, MYH15, AKR1C4,
SMIM43, CTD-3057O21.1, TRAV41, MT2P1, RGS6, RP11-715J22.1, ALOX15, NDP, RP11-265D19.7, GTF2IP9, FCER1A, P4HA2, OR2B6, TBX1, RBMY2QP, ATP6V1B1, GABRA2, RBMXP4, RP5-874C20.6, PRRT3, OR7A17, ALKAL1, TUFMP1, GGTLC2, RP4-785J1.1,
DYNLL1P4, OFD1P17, CTC-398G3.2, NPM1P48, CALB2, PRELID2P1, CTB-50L17.2, CXADRP2, C10orf67, RPL7AP11, RNF182, CTB-88F18.4, AC002486.2, ST13P15, OR7E37P, SMPD4P1, SBK1, TNFRSF13B, AC105399.2, OR9N1P, RP11-384C12.1, ANO3, SLC6A16, H2AC10P, PFN1P12,
RP11-690G19.4, BORCS8, RP5-1022E24.6, TRIM15, LPL, CCDC110, INPP5F, PIPSL, TMEM176A, KCNK6, LEMD1, RP11-459D22.1, OPRK1, VTI1BP3, NR2E1, FRG1GP, CNGB3, CHMP5, RCC2P4, MT-ATP8, SLC35G1, KANK3, AC093166.2, SLC17A4, ROPN1B,
HLA-L, SPATA12, FBXL2, RP11-162G10.1, TAF5, ERCC6L, HABP2, AC012358.4, TMEM244, IGHVIII-44, LYPLA1P1, AC008155.1, ABCD1P5, KCNK2, RPL21P121, PAPPA2, ZNF585B, CARD10, COQ10B, RP11-697E2.12, IGHV1OR15-1, RP11-294C11.4, NUPR1, DIPK1C, FLRT2,
ADCY10, SEZ6, RP11-123C5.5, POU2AF1, GBA1LP, BTF3P13, BTBD7P1, VDAC1P6, RP1-128O3.6, C10orf53, RNGTTP1, ZNF596, CAPNS2, AC018735.1, GPRC6A, UBTFL11, KCNJ12, HLA-V, TCEAL6, HLA-F, PPP4R4, CYP11A1, RPL23AP93, SLC20A1P3, GLRA3,
RP1-261G23.4, ABCA11P, SNX27, ARPC3P2, RP11-318G8.1, IRAK1BP1, TTC39C, NFATC2, FGF12, GRIN2D, RP1-21O18.3, PLEKHB1, INTS13, RP11-111F5.6, MTCO2P22, RIMS2, DIO3, AC013439.4, RP11-640N20.1, GPX6, BTBD19, TCP11L2, RP11-490K7.1, BAGE2, SLC39A2,
CCNA1, HSPE1P14, OR6C3, RP11-640N20.5, RBM11P1, KCNJ5, UBE2V1P11, AC073065.3, MRE11P1, RP11-424I3.1, RGS12, RPL37P10, OR4B2P, CNN2P10, AC009474.2, RFESDP1, RP11-122C5.2, CTD-2027G2.1, DRD5P2, SIM1, GSX2, OR8B5P, PPM1K, TIMM44, MROH7,
RPL9P18, PARD3B, AKAP19, RP11-132E11.4, KRABD5, TPTE2P6, LLNLF-187D8.1, RP11-693N9.2, RP11-434J24.2, TMSB4XP1, RNF141, PBX2, INSL4, RPL38P4, HAUS1P2, RP11-628J14.1, GJD2, RP11-455G16.1, RP11-101P17.14, CFHR5, POU3F4, RPS26P56, ACVR2B, APCDD1L, RP11-1365D11.1
